T cell, Nasopharynx, Nasopharyngeal Cancer
Homo sapiens, CellMarker 2.0

Cell Ontology: CL:0000084
Papers: Dissecting the heterogeneity of the microenvironment in primary and recurrent nasopharyngeal carcinomas using single-cell RNA sequencing. Oncoimmunology 2022 (PMID 35096485) | Single-cell transcriptomics reveals regulators underlying immune cell diversity and immune subtypes associated with prognosis in nasopharyngeal carcinoma. Cell research 2020 (PMID 32686767)
Tissue: Nasopharynx
Condition: Nasopharyngeal Cancer

Marker genes (5):
- CD2 (CD2 molecule): experiment (PMID 32686767)
- CD3D (CD3 delta subunit of T-cell receptor complex): experiment (PMID 32686767)
- CD3E (CD3 epsilon subunit of T-cell receptor complex): experiment (PMID 32686767, 35096485)
- CD3G (CD3 gamma subunit of T-cell receptor complex): experiment (PMID 32686767)
- KLRF1 (killer cell lectin like receptor F1): experiment (PMID 35096485)
